GO term: viral RNA genome packaging
Species: Rattus norvegicus
Database: Gene Ontology annotations
Description: The packaging of viral RNA (single-stranded or double-stranded) into a nucleocapsid.
Identifier: GO:0019074
Parent terms: is a viral genome packaging
Aspect: biological process
Evidence codes: IEA electronic annotation; ISO sequence orthology

Genes annotated directly (2):
- Pc (pyruvate carboxylase): involved in, ISO
- Ddx6 (DEAD-box helicase 6): involved in, IEA; ISO
